Organism: Nakaseomyces glabratus CBS 138
Source: Gene Ontology annotations
Aspect: biological process
Evidence codes: IEA electronic annotation

Genes annotated directly: acts upstream of or within, IEA (9):
CAGL0M11220g RAD53 CAGL0H07535g CAGL0C00473g CAGL0J07216g CAGL0A03256g RAD50 CAGL0K01815g CAGL0M11550g

GO term: mitotic intra-S DNA damage checkpoint signaling
A mitotic cell cycle checkpoint that slows DNA synthesis in response to DNA damage by the prevention of new origin firing and the stabilization of slow replication fork progression.
Identifier: GO:0031573
Synonyms: intra-S DNA damage checkpoint; mitotic intra-S DNA damage checkpoint; signal transduction involved in intra-S DNA damage checkpoint
Parent terms: is a mitotic DNA damage checkpoint signaling
